Organism: Homo sapiens
Source: miEAA, miRPathDB GO Cellular component mature

microRNAs (1):
hsa-miR-34a-5p

microRNA set: synaptobrevin 2-SNAP-25-syntaxin-1a-complexin II complex
